LCOR (ligand dependent nuclear receptor corepressor)
Homo sapiens, ChEA3 tissue library, colon

Content: genes co-expressed with the factor in samples of this tissue

Co-expressed genes (300):
BIRC6, INO80D, PRR14L, USF3, GCC2, BRWD3, CHD9, ERBIN, KMT2C, CCDC186, NIPBL, ROCK2, UBN2, ARFGEF1, DMXL1, VPS13D, BLTP1, RC3H1, NCOR1, VPS13C, GOLGA4, CTB-78O21.1, ARID2, PPARA, NCOA2,
ARHGAP5, ZBED6, DMXL2, PANK3, SMG1, HELZ, ARHGAP42, NRIP1, CEP350, ASH1L, TNRC6B, TBL1XR1, CD2AP, RSF1, DYRK2, MED13, SCAF11, XRN1, TMF1, AKAP9, UBR2, ARFGEF2, SACK1B, KIAA0232, MAP3K2,
UBR4, PATJ, BAZ2B, ZNF460, DIAPH2, ZNF292, ZNF91, DSP, LATS1, NF1, SLC35F5, CNOT1, TULP4, BOD1L1, SPRED1, VCPIP1, SON, XIAP, STRN, YBX1P7, BPTF, ATP11B, PRELID2, AP000769.1, MAGI3,
GFPT1, SPG11, KMT2A, LY75-CD302, PBRM1, PSD3, ZKSCAN1, SMC5, EXPH5, IFNK, PGGT1B, RP11-631M6.3, PURA, RP11-225N10.3, DNAJB14, PHF3, SNX13, AFDN, FRYL, SETX, DOCK5, KIAA1671, ZNF75BP, DICER1, SYNE2,
GOLGB1, ARHGEF12, FHIP1A, KDM5A, ASXL2, ANKRD12, RSBN1, TUT7, DDI2, NHLRC2, SPTBN1, AC104058.1, LCORL, EEA1, MYO6, MKLN1, ZNF808, DENND1B, ZNF462, PTPN3, STXBP5, USP34, RALGAPA1, SHROOM3, RP1-315G1.1,
DNAJC13, FGD6, VPS13A, POU5F1P5, FAM135A, GAN, SETD2, PRRC2C, ZNF217, NR2C2, MSH3, SOCS6, MYSM1, SP1, INPP4B, MGA, OCLN, USP24, RALGAPB, ANKRD17, ANKHD1, HMBOX1, AHNAK, MON2, FEM1C,
RAD50, ARFGEF3, UBE3A, TRIP12, FMN1, SOS2, ZNF33A, WAPL, ZFC3H1, PLCH1, ERCC6L2, GS1-165B14.2, RAPGEF5, SLK, RP11-1070B7.3, CDC42BPA, RREB1, KDM7A, LMBRD2, ATP2B1, PRLR, UBE2CP1, AFF4, CDC42EP3P1, PAG1,
ZNF652, TMOD3, CA13, PDZD8, HERC1, SLC38A1, SYTL2, GAREM1, NSD3, BRD10, RNFT1P2, ZHX1, LNX2, N4BP2, DSC2, ZNF407, PTBP3, MYO9A, EXOC6B, CLOCK, PARP4, CCSER1, DGKH, BRAF, SCAF8,
ARAP2, MACF1, AKAP11, PPM1A, SPICE1, RAB22A, AKAP13, RAB3GAP2, LTN1, ZNF148, PGAP1, ARHGAP32, DLG1, BDP1, DSG2, IREB2, HOOK1, TMPPE, TRIP11, AC091492.2, CHD1, CHD7, MUC17, PIK3C2A, NDUFS1,
LRP6, ZNF782, PHLPP2, JMJD1C, ZNF644, ALMS1, LY75, RPS6KA3, IBTK, RP11-731D1.1, BRWD1, CRYBG3, CASK, ARHGAP35, RP11-48O20.5, LNPEP, EML4, ZNF264, MYO5B, MTND2P11, PLA2R1, DYNC1H1, WDFY3, EVI5, VWA8,
PLCE1, KIF1B, FGD4, RABGAP1L, DOCK1, NBEAL1, AP000350.6, HECTD1, KLF3, RANBP2, RP11-203L2.3, ADAM10, ATP7B, PTAR1, UBR1, SMCHD1, REV1, TOR1AIP2, ATAD2B, CTNND1, MGAT4A, APC, LRRTM2, TAOK1, AGAP1,
EDDM3CP, SMG1P4, AP3B1, LARP1B, SECISBP2L, HERC2, KIF16B, IPMK, ZDHHC21, TNIK, FOXO3, KAT6A, ACAP2, THOC2, CSNK1G3, MLH3, AC007000.10, SNX30, TTC3, CHCHD4P5, PTPRK, ATRX, ATP8A1, LRBA, BMP2K
